Organism: Homo sapiens
Source: DisGeNET, all sources
Class: Congenital Abnormality

Score 0.3 or more (1):
- BMP4 (bone morphogenetic protein 4)

Score 0.1 to 0.3 (2):
MSX1, TFAP2A

Score below 0.1, mostly text-mined (15):
NAT1, NAT2, EDN1, FOXE1, IRF6, JAG2, OFC3, PVR, NECTIN2, TGFA, TP63, PNRC1, GREM1, GRHL3, OFCC1

Disease: Orofacial cleft
UMLS: C3266076
